Organism: Homo sapiens
Source: TargetScanHuman 8.0
Method: default predictions from seed matches in 3' UTRs; a lower score predicts stronger repression

Cumulative weighted context++ score -0.4 or lower (65):
ID3 KIF2A CRTC2 PLEKHA8 BCL2L11 PEA15 CNIH4 SYT2 MARCKSL1 ZNF74 BBC3 CCNI CLCF1 BRPF3 NLRC5 DDI2 LRIG2 TCTA ENKD1 C12orf76 LCMT1 CMTM3 AAR2 ZNF385D DCTN2
KXD1 TSPAN14 PRR15L CACHD1 RAB3IL1 SELENON STARD3 RNF2 SGTA LMBR1L ELP5 CLCN6 CCT3 HNRNPA1 PAK3 EXT1 AP1B1 IL6 TMEM234 MRPL3 SH3GL3 MRPL17 GDF11 PURB STRADB
PRDX6 SHMT2 SNCB PDGFRB SEMA4G RAB11FIP1 FASLG ISY1-RAB43 RSBN1L EIF3L UBFD1 ELP6 PHLPP2 EFNA4 RAP1A

Score from -0.4 to -0.2 (134):
- EPHB3 (EPH receptor B3)
- SYT7 (synaptotagmin 7)
- MLEC (malectin)
- NNAT (neuronatin)
- MXD1 (MAX dimerization protein 1)
- CHRM1 (cholinergic receptor muscarinic 1)
- TNFRSF19 (TNF receptor superfamily member 19)
- HOXD4 (homeobox D4)
- CABP7 (calcium binding protein 7)
- CCDC180 (coiled-coil domain containing 180)
- ZBTB2 (zinc finger and BTB domain containing 2)
- RP11-181C3.1
- BCL2L13 (BCL2 like 13)
- RAB43 (RAB43, member RAS oncogene family)
- SAMD10 (sterile alpha motif domain containing 10)
- SEMA6C (semaphorin 6C)
- FXYD5 (FXYD domain containing ion transport regulator 5)
- TCAP (titin-cap)
- MED9 (mediator complex subunit 9)
- TOP1 (DNA topoisomerase I)
- NHERF1 (NHERF family PDZ scaffold protein 1)
- PHLDB1 (pleckstrin homology like domain family B member 1)
- UNC5D (unc-5 netrin receptor D)
- FBXW4 (F-box and WD repeat domain containing 4)
- PHF20 (PHD finger protein 20)
- RNF11 (ring finger protein 11)
- RBMS1 (RNA binding motif single stranded interacting protein 1)
- NCOR1 (nuclear receptor corepressor 1)
- SNCAIP (synuclein alpha interacting protein)
- IFFO2 (intermediate filament family orphan 2)
- ARPC4 (actin related protein 2/3 complex subunit 4)
- INTS3 (integrator complex subunit 3)
- SLCO3A1 (solute carrier organic anion transporter family member 3A1)
- FAM167A (family with sequence similarity 167 member A)
- PLEKHA6 (pleckstrin homology domain containing A6)
- LTBP4 (latent transforming growth factor beta binding protein 4)
- PDS5A (PDS5 cohesin associated factor A)
- ATP2A2 (ATPase sarcoplasmic/endoplasmic reticulum Ca2+ transporting 2)
- TBC1D13 (TBC1 domain family member 13)
- BCL2L2 (BCL2 like 2)
- SCN1B (sodium voltage-gated channel beta subunit 1)
- TSPAN33 (tetraspanin 33)
- NFKBIE (NFKB inhibitor epsilon)
- ZNF335 (zinc finger protein 335)
- SNX18 (sorting nexin 18)
- TMEM184B (transmembrane protein 184B)
- YWHAZ (tyrosine 3-monooxygenase/tryptophan 5-monooxygenase activation protein zeta)
- HEYL (hes related family bHLH transcription factor with YRPW motif like)
- PRPS2 (phosphoribosyl pyrophosphate synthetase 2)
- ZNF597 (zinc finger protein 597)
- RNPS1 (RNA binding protein with serine rich domain 1)
- TVP23C (trans-golgi network vesicle protein 23 homolog C)
- ADCYAP1R1 (ADCYAP receptor type I)
- POLDIP2 (DNA polymerase delta interacting protein 2)
- UQCC1 (ubiquinol-cytochrome c reductase complex assembly factor 1)
- NPSR1 (neuropeptide S receptor 1)
- RPH3AL (rabphilin 3A like (without C2 domains))
- MAP7D1 (MAP7 domain containing 1)
- GUCY1A2 (guanylate cyclase 1 soluble subunit alpha 2)
- RAP1B (RAP1B, member of RAS oncogene family)
- RIMS4 (regulating synaptic membrane exocytosis 4)
- MAFA (MAF bZIP transcription factor A)
- ARC (activity regulated cytoskeleton associated protein)
- RNF138 (ring finger protein 138)
- GPR137 (G protein-coupled receptor 137)
- POLR1E (RNA polymerase I subunit E)
- RASL10B (RAS like family 10 member B)
- CDK17 (cyclin dependent kinase 17)
- EDNRA (endothelin receptor type A)
- DCLRE1B (DNA cross-link repair 1B)
- MSRB3 (methionine sulfoxide reductase B3)
- KCTD10 (potassium channel tetramerization domain containing 10)
- KCNS1 (potassium voltage-gated channel modifier subfamily S member 1)
- CNTNAP2 (contactin associated protein 2)
- HAUS5 (HAUS augmin like complex subunit 5)
- LSM11 (LSM11, U7 small nuclear RNA associated)
- PAOX (polyamine oxidase)
- JCHAIN (joining chain of multimeric IgA and IgM)
- IQSEC2 (IQ motif and Sec7 domain ArfGEF 2)
- PLAG1 (PLAG1 zinc finger)
- NDST1 (N-deacetylase and N-sulfotransferase 1)
- TGFB2 (transforming growth factor beta 2)
- S1PR2 (sphingosine-1-phosphate receptor 2)
- AC012215.1
- GIT1 (GIT ArfGAP 1)
- CACNG4 (calcium voltage-gated channel auxiliary subunit gamma 4)
- PIP4K2B (phosphatidylinositol-5-phosphate 4-kinase type 2 beta)
- KLHL3 (kelch like family member 3)
- PXK (PX domain containing serine/threonine kinase like)
- TRIM55 (tripartite motif containing 55)
- VTCN1 (V-set domain containing T cell activation inhibitor 1)
- ITGB3 (integrin subunit beta 3)
- NFATC2IP (nuclear factor of activated T cells 2 interacting protein)
- NDUFA7 (NADH:ubiquinone oxidoreductase subunit A7)
- MED22 (mediator complex subunit 22)
- SPTLC2 (serine palmitoyltransferase long chain base subunit 2)
- SLC4A4 (solute carrier family 4 member 4)
- FAM234B (family with sequence similarity 234 member B)
- TRPM7 (transient receptor potential cation channel subfamily M member 7)
- OXSR1 (oxidative stress responsive kinase 1)
- PHACTR4 (phosphatase and actin regulator 4)
- RP11-770J1.4
- LUC7L3 (LUC7 like 3 pre-mRNA splicing factor)
- REEP3 (receptor accessory protein 3)
- PAN2 (poly(A) specific ribonuclease subunit PAN2)
- NEUROD4 (neuronal differentiation 4)
- SNTB2 (syntrophin beta 2)
- FKBP5 (FKBP prolyl isomerase 5)
- APPL2 (adaptor protein, phosphotyrosine interacting with PH domain and leucine zipper 2)
- PGGT1B (protein geranylgeranyltransferase type I subunit beta)
- DERL2 (derlin 2)
- STX6 (syntaxin 6)
- PLPP3 (phospholipid phosphatase 3)
- AMOTL2 (angiomotin like 2)
- UBTD2 (ubiquitin domain containing 2)
- SF1 (splicing factor 1)
- LRCH3 (leucine rich repeats and calponin homology domain containing 3)
- DMRTA2 (DMRT like family A2)
- FBXL16 (F-box and leucine rich repeat protein 16)
- KIAA0087 (KIAA0087 lncRNA)
- AURKA (aurora kinase A)
- PER2 (period circadian regulator 2)
- APBA1 (amyloid beta precursor protein binding family A member 1)
- PLEKHH2 (pleckstrin homology, MyTH4 and FERM domain containing H2)
- DNAH10OS (dynein axonemal heavy chain 10 opposite strand)
- ANKRD10 (ankyrin repeat domain 10)
- ASB4 (ankyrin repeat and SOCS box containing 4)
- RNF220 (ring finger protein 220)
- ARHGAP19 (Rho GTPase activating protein 19)
- CCDC97 (coiled-coil domain containing 97)
- IGFN1 (immunoglobulin like and fibronectin type III domain containing 1)
- ZFP69B (ZFP69 zinc finger protein B)
- SREK1IP1 (SREK1 interacting protein 1)
- KAT7 (lysine acetyltransferase 7)

Score weaker than -0.2, or not scored (297):
AAK1, AARS2, ABHD4, AC027763.2, ACACB, ACER3, ADAT1, ADD1, ADGRB1, ADGRB2, ADGRF2P, AGO1, AGO3, ANGEL1, ANKRD52, AP3S2, ARAP1, ARHGAP19-SLIT1, ARHGEF39, ARPIN-AP3S2, ATF7IP, ATP5MF-PTCD1, ATP8B2, ATRN, AVL9,
B3GAT1, BAIAP2L1, BCAS3, BID, BMP2K, BPTF, C2orf72, CACNA1C, CACNA1I, CARM1, CBX5, CCDC6, CCNQ, CCNT1, CD47, CD5, CD72, CDC73, CDK6, CFAP263, CFAP69, CHMP7, CLCN5, CLEC10A, CNNM1,
COL22A1, CREBL2, CSNK1A1, CSRNP1, CTDSPL, CYB5B, CYB5R1, DBP, DCPS, DDB2, DGCR8, DLG4, DNAJC18, DUSP16, DYRK3, EIF4B, EIF5, ELOA, ENC1, EPB41L1, EPOR, ERCC1, ERLIN1, ETFBKMT, EXOC5,
FAM149B1, FAM168B, FAM227A, FAM53C, FARSB, FBXO41, FCHSD1, FGF11, FGF5, FLNB, FOS, FOXN4, FRK, FRMPD4, FUBP1, FZD5, GAB2, GFPT1, GGCX, GMPPA, GNAQ, GPR153, GPR88, GPT2, GRIN2A,
GRIN2B, GXYLT2, HCN4, HDAC2, HES7, HHIP, HMGCR, HMOX2, HPS3, HSPB6, HYCC2, IGF2BP1, IGFBP5, IL11, IPO9, JADE2, JAKMIP2, KCNB1, KCNJ10, KCNK5, KCNN3, KIAA1614, KIF5A, KLF10, KLF7,
KLHL24, KMT2D, KPNA4, KREMEN2, LARP4B, LOX, LRIG3, LRP10, LRRC20, M6PR, MAP2K1, MCAT, MCTP2, MDN1, MMP15, MOCS1, MRPL45, MSC, MSH2, MSI1, MYH9, MYO18A, MYO18B, MYO1A, N4BP3,
NABP1, NCDN, NCKAP1L, NECTIN1, NEMP1, NFAT5, NFIB, NFIX, NLRP1, NOVA2, NPTXR, NRP2, NXF1, NXN, NXPH3, OTUB2, OTUD7A, PANX1, PARVA, PCDH1, PCDH19, PCF11, PDE1B, PDGFC, PDGFRA,
PGF, PHC1, PHF21A, PHF7, PHKA2, PHLDA3, PKDCC, PLCG1, PLEKHO1, PNPO, POLR3A, POLR3H, POU2F2, PPARGC1B, PPP1R12B, PRIMA1, PRKACA, PRMT2IP, PRMT6, PSKH1, PTCD1, PTGIS, QTMAN, R3HDM4, RAB3B,
RAD23A, RAD51D, RAP2B, RASD2, RCE1, REPS2, RGS17, RHOBTB2, RND2, RNF115, RNF121, RNF19B, RNF222, RNF24, ROBO4, RPL28, RPS14, RPS6KL1, RRP15, RRP8, RWDD1, SAMD1, SCEL, SCN1A, SEL1L,
SEPTIN7, SETD7, SH3PXD2A, SHB, SHMT1, SHROOM2, SKP1, SLC16A10, SLC25A42, SLC27A1, SLC2A12, SLC2A8, SLC35B1, SLC35F6, SLC6A8, SLC7A6, SLC8A1, SMAD2, SMC1A, SNN, SNX1, SNX33, SOCS6, SORT1, SPRED3,
SRC, SRF, SRPK1, SSH3, SSTR1, ST3GAL1, STX17, STX3, TBC1D22B, TBL1X, TCEAL4, TCEANC2, TCF12, TEAD2, TEX261, TFG, TMEM135, TMEM233, TMEM245, TNFRSF8, TNKS, TNPO1, TNRC18, TOMM70, TP53,
TP63, TPRG1, TRABD2B, TRAF3IP2, TRAF6, TRPV2, TSNARE1, TYSND1, UBE2J1, UBOX5, VLDLR, VPS37D, VTI1B, WDR7, WIZ, WT1, ZBTB3, ZBTB4, ZNF24, ZNF445, ZNF473, ZNF704

microRNA family: miR-149-5p (seed CUGGCUC)
Members: hsa-miR-149-5p UCUGGCUCCGUGUCUUCACUCCC
